Compounds and their targets, Probes & Drugs
Organism: Homo sapiens

PD241231: GRM1 (cellular pActivity 5.52)
PD186742: GRM1 (cellular pActivity 5.78)
PD216756: GRM1 (cellular pActivity 6.01)
PD181852: GRM1 (cellular pActivity 6.16)
PD217998: GRM1 (cellular pActivity 6.26)
PD188112: GRM1 (cellular pActivity 6.36)
PMID23374867C24: GRM1 (cellular pActivity 6.39); GRM5 (allosteric modulator; biochemical pActivity 7.72; cellular pActivity 7.7)
WAY-299067: GRM1 (cellular pActivity 7.11)
PD188113: GRM1 (cellular pActivity 7.28)
PD132376: GRM1 (cellular pActivity 7.4)
PD241952: GRM1 (cellular pActivity 7.4)
PD186743: GRM1 (cellular pActivity 7.47)
N-cyclohexylquinazolin-4-amine: GRM1 (cellular pActivity 7.57)
PD186803: GRM1 (cellular pActivity 7.66)
PD243677: GRM1 (cellular pActivity 7.82)
PD243674: GRM1 (cellular pActivity 8.22)
PD242054: GRM1 (cellular pActivity 8.52)
PD241428: GRM1 (cellular pActivity 8.7)
Oleoyl-estrone: GRM2 (agonist); GRM3 (agonist)
TALAGLUMETAD: GRM2 (agonist); GRM3 (agonist)
MGS0028: GRM2 (agonist; biochemical pActivity 9.2; cellular pActivity 9.24); GRM3 (biochemical pActivity 8.68; cellular pActivity 8.68)
LY-2979165: GRM2 (agonist; drug target)
LY2140023: GRM2 (agonist; drug target)
PD051771: GRM2 (allosteric modulator; biochemical pActivity 5.65)
LY487379: GRM2 (allosteric modulator; biochemical pActivity 5.8; cellular pActivity 6.64)
compound 2 [PMID: 21105727]: GRM2 (allosteric modulator; biochemical pActivity 6.05; cellular pActivity 6.05); GRM3 (allosteric modulator; biochemical pActivity 4.9; cellular pActivity 4.87)
PMID22364337C48: GRM2 (allosteric modulator; biochemical pActivity 6.44; cellular pActivity 6.5)
PTBE: GRM2 (allosteric modulator; biochemical pActivity 6.5)
PD048722: GRM2 (allosteric modulator; biochemical pActivity 6.6)
AZD8529: GRM2 (allosteric modulator; biochemical pActivity 6.71; cellular pActivity 6.34); GRM1 (agonist)
Ro64-5229: GRM2 (allosteric modulator; biochemical pActivity 6.96; cellular pActivity 6.27)
CBiPES: GRM2 (allosteric modulator; biochemical pActivity 7.0)
PMID20409708C34: GRM2 (allosteric modulator; biochemical pActivity 7.08; cellular pActivity 6.2)
compound 19 [PMID: 18812259]: GRM2 (allosteric modulator; biochemical pActivity 7.2)
compound 14c [PMID: 18812259]: GRM2 (allosteric modulator; biochemical pActivity 7.5)
compound 14a [PMID: 18812259]: GRM2 (allosteric modulator; biochemical pActivity 7.6)
cyPPTS: GRM2 (allosteric modulator; biochemical pActivity 7.6)
THIIC: GRM2 (allosteric modulator; biochemical pActivity 7.65; cellular pActivity 7.0)
[3H]JNJ-40068782: GRM2 (allosteric modulator; biochemical pActivity 7.82; cellular pActivity 7.2)
[3H]2,2,2-TEMPS: GRM2 (allosteric modulator; biochemical pActivity 7.85; cellular pActivity 7.51)
